# ADGRF5 IDG GPCR ARCHS4 coexpression

Organism: Homo sapiens
Source: Enrichr library ARCHS4 IDG Coexp
Set type: genes whose expression correlates most with the named gene across public RNA-seq samples
Resource: http://amp.pharm.mssm.edu/archs4

Genes (299):
A2M, ABCA3, ABCA8, ABI3BP, AC255361.1, ACADL, ACVRL1, ADAMTS7P3, ADCY4, ADGRL4, ADH1B, AFAP1L1, AGER, AHCYL2, AHNAK, AHR, AKAP13, ALDH2, ALPK3, ALS2CL, AMOTL1, ANKRD29, ANOS1, AOC3, APLN,
APLP2, APOLD1, AQP1, AQP7, ARHGAP29, ARHGAP31, ARHGEF12, ARHGEF15, ARHGEF17, ASAH1, ATOH8, ATP11A, ATP13A4, BCL6B, BMPR2, BTNL9, C16orf89, C1orf116, C1QB, C1QTNF7, C4BPA, CACNA2D2, CALCOCO1, CALCRL, CAPN2,
CASKIN2, CAV1, CAV2, CAVIN1, CCL14, CCN1, CD55, CD93, CDH5, CGNL1, CHRDL1, CLDN18, CLDN5, CLEC14A, CLEC3B, CLIC5, COL15A1, COL4A1, COL4A2, COL4A3, COL4A4, COL6A6, CPM, CRIM1, CRTAC1,
CTNND1, CTSH, CX3CL1, CYBRD1, CYP2B7P, CYP4B1, DAB2IP, DIPK2B, DLC1, DLL4, DNAH8, DOCK4, DOCK6, DOCK9, DRAM1, DUOX1, DUOXA1, ECM2, ECSCR, EFCAB14, EHD2, EMCN, EMP1, EMP2, ENG,
ENTREP1, EPAS1, EPHX1, ESAM, F8, FCN3, FGD5, FHL1, FHL5, FLT1, FLT4, FMO2, FYCO1, FZD4, GALNT18, GGTLC1, GIMAP8, GJA4, GJA5, GPD1, GPD1L, GPIHBP1, GPRC5A, GRK5, H6PD,
HBEGF, HECW2, HEG1, HSPA12B, HSPG2, HTRA3, IGFBP7, IL1R1, IL33, IL6ST, ITGA1, ITGA9, ITGB6, ITPRIPL2, JCAD, KANK2, KANK3, KCNS3, KDR, KIAA1671, KIF13A, KIF1C, KLF9, LAMA2, LAMA4,
LAMB2, LAMP3, LDB2, LIFR, LIMCH1, LIMD1, LMO7, LPCAT1, LRRC32, LTBP2, LTBP4, LYVE1, MAOA, MARCO, MCAM, MECOM, MFAP4, MGLL, MMRN2, MPRIP, MPZL2, MS4A15, MSR1, MTARC2, MTUS1,
MUC1, MYO1B, MYO1C, NAPSA, NDNF, NDST1, NEDD9, NEURL1B, NFE2L1, NHERF2, NKX2-1, NOTCH4, NPNT, NPR1, NR4A1, NRP1, NTN4, PALM2AKAP2, PALMD, PCDH1, PCDH12, PCYOX1, PDGFB, PDGFRB, PDZD2,
PEAR1, PEBP4, PECAM1, PGM5, PHLDB1, PLA2G4F, PLIN1, PLSCR4, PLVAP, PLXND1, PRELP, PRX, PTPN21, PTPRB, PTPRM, RAB11FIP1, RALGAPA2, RAMP2, RAMP3, RAPGEF3, RAPGEF5, RASIP1, RASL12, RBMS2, RGCC,
RHOB, RHOBTB2, RNF145, ROBO4, ROS1, RPS6KA2, RTKN2, SASH1, SCARA5, SCGB3A2, SDC4, SDR16C5, SEMA3G, SERPING1, SFTA2, SFTA3, SFTPA2, SFTPB, SFTPC, SFTPD, SGMS2, SH3D19, SHANK3, SHROOM4, SIK2,
SLC22A3, SLC22A31, SLC26A9, SLC34A2, SLC39A8, SLCO2A1, SNX1, SNX30, SORBS1, SOX18, SOX7, SPTBN1, STEAP4, STOM, SUSD2, SVIL, SYNM, SYNPO, TACC1, TACC2, TANC1, TCIM, TEK, TGFBR2, THBD,
TIE1, TINAGL1, TJP1, TMEM100, TMEM125, TMT1A, TNS1, TNS2, TNS3, TNXB, TRARG1, TRIM8, TSPAN13, TSPAN9, UNC13B, UTRN, VEGFA, VEGFD, VWF, WFS1, WWC2, YAP1, ZBTB4, ZNF385B
